GO term: regulation of sperm capacitation
Species: Gallus gallus
Database: Gene Ontology annotations
Description: Any process that modulates the frequency, rate or extent of sperm capacitation.
Identifier: GO:1902490
Parent terms: is a regulation of multicellular organismal process; is a regulation of cell maturation; is a regulation of reproductive process
Regulates: regulates sperm capacitation
Aspect: biological process
Evidence codes: IBA biological aspect of ancestor

Genes annotated directly (1):
- TCP11 (t-complex 11): involved in, IBA
